Transcription factor: ZNF681 (zinc finger protein 681)
Species: Homo sapiens
Database: ChEA3 tissue library, breast
Content: genes co-expressed with the factor in samples of this tissue

Co-expressed genes (300):
ZNF253, ZNF714, ZNF100, ZNF726, ZNF254, METTL6, ZNF43, ZNF876P, ZNF525, ZNF492, ZNF738, ZNF708, ZNF28, ZNF724, ZRANB3, ZNF85, ZNF716, DTWD2, ZNF93, ZYG11A, SCAI, CTD-2245F17.3, ZNF765, CFAP418, RP11-339B9.1,
CNBD2, NUBPL, RNF115, ZNF429, NPFFR1, ATP1A4, NOS2P3, BCL2L14, TMEM266, DAND5, ZNF619, ZFP14, SLC19A4P, HAUS3, TYW5, HSPE1P10, ZNF107, ZFP30, KANSL1L, ZNF730, PBOV1, CFAP20DC, AGBL4, AP006285.1, AP006285.2,
THAP6, TSPYL3, RP11-176H8.1, ZNF321P, ATP6V0A2, MPHOSPH9, FANCD2, UBE2Q2P2, ZNF675, PHLPP2, ZNF701, ST8SIA5, AKAP5, RP1-217P22.2, KICS2, MDS2, INIP, RP11-15G8.1, ZNF850, AC136289.1, MC2R, TMEM116, ZNF396, RIPPLY3, ZNF616,
RP11-124D2.7, AP4S1, ZNF430, ZNF567, ZNF624, BNIP3P28, CCL16, ZNF813, ZNF816, ZNF778, LINC03042, NMNAT1, AGMAT, GEN1, ZNF442, ZCCHC8, SLC35A3, KNTC1, ZNF766, ATAD2B, AC013474.4, VSIG1, MRPS17P1, IPO5P1, KSR2,
OLA1P3, SLC25A34, ZNF684, CCDC162P, PCDHA10, MTFMT, ZNF566, ACBD7, PAPOLG, PAAF1, ZNF674, RP11-111M22.2, ZNF680, MTO1, ATF7IP2, SLC14A2, SPATS2, ARID2, USP8, FAM227B, MYL10, XPNPEP3, C5AR2, LRRC57, UNGP1,
CFAP92, ZNF736, ZNF250, USP37, KCTD19, VASH2, SYAP1, ZNF713, CASP16P, IGHVII-20-3, PNLIPRP1, P2RX4, SETMAR, PUS10, IFT38, ZNF839, THNSL1, CHEK2, GTF2IP7, CCDC170, TUBD1, ZBTB3, CYB5R5, DGKE, CYP17A1,
STYX, ZNF772, RP1-27O5.3, GPALPP1, MIOX, DYNC2LI1, KCNG4, ZG16, AC110926.4, ZIM3, TTF2, ZNF682, UQCRHL, XAGE5, ZNF14, KIAA1958, GSTCD, AC016712.1, ZNF761, TRPM7, PCDHGA8, ZNF793, ZNF283, CTD-2192J16.17, FBXO36,
BRI3BP, DNAL1, PCDHGA5, RP11-820K3.3, LIN54, FADS6, ZNF620, SNX31, HAP1, PEX13, ZNF483, FTLP10, MANSC1, DACT3, LRP2BP, SPPL2A, AFG2A, HYKK, ZNF468, BMPR1A, ZSCAN2, NR5A2, CA5B, ZNF669, KCNA7,
TOGARAM1, SIRT5, PHTF1, NPHP1, FAM153B, RP11-209M4.1, BRCA2, DTD2, NOS1, SANBR, BRCA1, C2orf92, RP13-198D9.4, SLC52A1, ZNF606, ZNF141, CFAP74, ZNF891, GABPB1, CRPPA, FAM177A1, PDE12, DNAJC22, CEP43, LRTOMT,
RP11-58E21.1, SLC25A21, PTGR2, LRRC74B, ALG10B, LHFPL5, SLC35D4, PCBD2, BCL2L15, STX17, ZNF829, SMIM8, MRLN, ZNF383, RP1-76C18.1, STRBP, ZNF440, GABPB2, MTPAP, TBC1D30, ZNF623, GPR82, CCNB3P1, GDAP2, SLC47A1,
TSEN2, MAPKAPK5, CFAP97D1, QNG1, IDO2, RP11-266I3.1, ZNF90P3, ABHD18, RP1-296G17.3, KIF6, WDR73, GTF2H2C, RXYLT1, ZNF433, NME6, ZNF91, ZNF564, PCDH11X, POLQ, ACTR3C, RAD51C, ZNF556, ZNF257, GS1-124K5.2, ZBTB8A,
LRRC37A9P, ARSG, RP11-252A24.2, RAB3IP, GEMIN6, LRRC19, RP11-231P20.2, DDX50P1, HCAR1, MISO1, AL353662.1, SKA1, OLAH, SENP7, C2orf81, RP1-283E3.4, ZNF799, DNAI4, ZNF138, SNX29P2, PCDHGA6, EIF5AP2, MBTD1, ZBTB25, C6orf163
